selenocysteine incorporation
Xenopus laevis, Gene Ontology annotations

The incorporation of selenocysteine into a peptide; uses a special tRNA that recognizes the UGA codon as selenocysteine, rather than as a termination codon. Selenocysteine is synthesized from serine before its incorporation; it is not a posttranslational modification of peptidyl-cysteine.

Identifier: GO:0001514
Parent terms: is a translational readthrough
Aspect: biological process
Evidence codes: IEA electronic annotation

Genes annotated directly: acts upstream of or within, IEA (4):
eefsec.S, secisbp2l.S, secisbp2.L, sepsecs.L
